Organism: Gallus gallus
Source: Gene Ontology annotations
Aspect: biological process
Further genes annotated only to more specific terms: 489
Evidence codes: IEA electronic annotation; ISS sequence or structural similarity

Genes annotated directly (1):
- DNTT (DNA nucleotidylexotransferase): involved in, ISS

Genes annotated directly: involved in, IEA (67):
- DNASE1 (deoxyribonuclease 1)
- POLL (DNA polymerase lambda)
- A0A8V0YET1
- POLE2 (DNA polymerase epsilon 2, accessory subunit)
- POLG (DNA polymerase gamma, catalytic subunit)
- POLB (DNA polymerase beta)
- DMC1 (DNA meiotic recombinase 1)
- SPO11 (SPO11, initiator of meiotic double stranded breaks)
- A0A8V0X712
- A0A8V0YJC3
- A0A8V0YQY6
- A0A8V0Y8C3
- LOC121107320 (endogenous retrovirus group K member 10 Gag polyprotein-like)
- A0A8V0XSX5
- TOP2A (topoisomerase (DNA) II alpha)
- A0A8V0XIR6
- A0A8V0YIQ4
- A0A8V0X900
- A0A3Q2UPW6
- WRN (Werner syndrome RecQ like helicase)
- A0A8V0YE32
- LOC112530482 (uncharacterized LOC112530482)
- A0A8V0YEU7
- A0A8V0YL38
- A0A8V0WZG5
- A0A8V0ZUX4
- INO80 (INO80 complex subunit)
- REV3L (REV3 like, DNA directed polymerase zeta catalytic subunit)
- RAD51 (RAD51 recombinase)
- A0A8V0ZP17
- REV1 (REV1, DNA directed polymerase)
- DNA2 (DNA replication helicase/nuclease 2)
- A0A8V0YBF1
- A0A8V1AAV0
- A0A8V0YLW0
- A0A3Q2UIC2
- A0A8V0XW86
- TOP2B (topoisomerase (DNA) II beta)
- A0A8V0YDQ5
- DNASE1L2 (deoxyribonuclease 1 like 2)
- POLD2 (DNA polymerase delta 2, accessory subunit)
- A0A8V0YNX5
- A0A8V0XSC3
- A0A8V0ZV91
- A0A8V0Y419
- A0A8V0XDV3
- A0A8V0XVL7
- A0A8V0XUQ8
- DNASE2B (deoxyribonuclease 2 beta)
- A0A8V0YLT9
- A0A8V0XT67
- A0A3Q3A7P9
- EXOSC3 (exosome component 3)
- FAAP24 (Fanconi anemia core complex associated protein 24)
- LOC770705 (envelope glycoprotein gp95-like)
- A0A8V0X0A7
- A0A8V0XFW7
- A0A8V0XZV9
- A0A8V0YEQ8
- A0A8V0YIX1
- LOC121109412 (endogenous retrovirus group K member 25 Pol protein-like)
- A0A3Q2UC66
- ACTR5 (ARP5 actin-related protein 5 homolog)
- LOC107052718 (endogenous retrovirus group K member 11 Pol protein)
- POLE (DNA polymerase epsilon, catalytic subunit)
- A0A8V0YEY6
- RNF168 (ring finger protein 168)

GO term: DNA metabolic process
Any cellular metabolic process involving deoxyribonucleic acid. This is one of the two main types of nucleic acid, consisting of a long, unbranched macromolecule formed from one, or more commonly, two, strands of linked deoxyribonucleotides.
Identifier: GO:0006259
Synonyms: cellular DNA metabolism; DNA metabolism
Parent terms: is a nucleic acid metabolic process
Child terms with annotated genes: telomere maintenance (58); DNA double-strand break processing (15); DNA strand displacement (1); formation of extrachromosomal circular DNA (3); DNA replication (137); DNA topological change (7); DNA replication initiation (22); DNA repair (292); base-excision repair, AP site formation (4); base-excision repair, gap-filling (3); nucleotide-excision repair, DNA gap filling (5); DNA damage tolerance (22); DNA modification (7); DNA catabolic process (15); DNA recombination (191); DNA integration (56); DNA strand elongation (17); mitochondrial DNA metabolic process (12); DNA replication, Okazaki fragment processing (2); meiotic DNA double-strand break formation (6); DNA strand invasion (5); DNA protection (3); maintenance of DNA repeat elements (4); DNA-templated DNA replication maintenance of fidelity (42); resolution of DNA recombination intermediates (7); DNA biosynthetic process (154); G-quadruplex DNA formation (1); DNA strand resection involved in replication fork processing (6); chromosomal 5-methylcytosine DNA demethylation pathway (3)
